Transcription factor: ISX (intestine specific homeobox)
Species: Homo sapiens
Database: ChEA3 tissue library, heart
Content: genes co-expressed with the factor in samples of this tissue

Co-expressed genes (300):
VIL1, F7, CLEC2A, HPX, HNF4A, SSXP10, KLRF2, NPC1L1, NME8, SLC44A4, APOB, PTCHD1, MEP1A, C2orf72, SLC39A5, FOXA1, ENPP7, TTR, AMOT, FGB, KLF2P1, AGR3, UPK3A, MYO5B, GSTA1,
LCN9, UNC5D, PRR15L, CGN, RPL5, BNIP5, NEO1, EPS8L3, CLDN2, FLRT3, RP11-407N17.3, SLC5A12, FGG, SPINK1, NF1P8, AACSP1, RFX6, TOX3, GPC3, SOAT2, TDO2, TMEM207, PEG10, AC010970.2, NUCLEOLIN,
LINGO2, HNF1B, KIF12, AADAT, POTEI, PCDHB5, BMF, LRP2, RNASEH1P1, GRHL2, RBP4, SLITRK3, MAGEL2, PDX1, AC012501.3, URAD, RNF128, CTPS2, FGA, PLPPR1, XDH, MYO1A, HSP90B1, ATP7B, AMN,
TPT1, FREM2, SMARCC1, DSCAM, USH1C, NOL4L, POTEE, APOA4, SYT4, CRACD, PARD6G, NCAPD2P1, RBBP8NL, NR1H4, SERPINE3, ANXA13, NELL1, ZNF334, RP11-3L10.3, CCDC34, GPR101, RBP2, NASP, HEPH, SCTR,
RPL6, GOLM1, SHH, NKX2-3, CAPN6, PCDHA10, PRDM1, ERBB3, ADAMTS19, MTTP, RAB25, CASK, USP51, PCDHA11, CREB3L3, EPHA6, DNMT3A, POLA1, PRRC2C, MED15P8, SOWAHB, PNN, EPCAM, OVOL2, APOA1,
IGDCC4, GSTA2, CCKBR, ZNF280B, RP11-142C4.4, HNRNPA3, ESRP1, CBX1, CYP2W1, ERVV-2, DPEP1, ACY3, SSTR3, FGD6, CAPN13, PCDHB2, GLYATL1P2, FAM3B, DGKK, HNRNPD, TRPM6, APELA, BBOX1, NPY, NPM1,
MEX3A, NFYA, CPN1, TCF7L2, GLYATL1P4, EPPK1, PCDHA3, UGT3A1, SYT10, FKBP1AP2, AGPAT4, ANKRD45, SPDL1, WWC1, DCX, PLAGL2, LRRN1, ESRP2, BCL9, BRCC3P1, RAD51AP1, RGPD1, CAMSAP3, APEX1, RPL15,
RPS25, NR6A1, ST8SIA3, CFTR, C5, TMPRSS6, ZC4H2, PCDHA2, RHOU, B3GNT3, CYP4F27P, WNT10A, TMEM82, BRWD3, C1orf116, PROM1, PLEKHH1, WNT5A, GBA3, CALN1, KCNK10, DIO1, POTEF, SIN3A, SLC10A4,
AFP, MTND4P20, GLYATL2, TFAP2B, TAC3, PHGR1, PABPC1, PRAP1, SLC7A7, FZD5, STXBP5L, ACVR2B, DSG2, RP11-142C4.5, FAAH2, DIO3, NREP, CYP4F30P, CDX2, TMEM215, SALL1, RP11-65E22.2, RP11-1275J23.3, TRANK1, SSBP3,
RP11-551G24.2, KDM6A, EIF2S3, CLRN3, ZNF618, ADNP, ONECUT1, FMO1, SOFU1, CELF4, SLC13A5, APOA2, TMPRSS2, RPL17P22, HACD3, TIAM1, CAB39P1, FXYD3, CYP2C19, IGF2BP2, RPL12P25, CDH1, SMC3, RGPD2, SYTL5,
TENM3, ATOH1, ODC1, GJB1, MARVELD2, EXPH5, MKI67, PBX2, FARP1, SFRP1, ZNF93, MINAR1, SMC1A, SGPL1, ATP8A2, RPS8, CDHR2, SCAF4, LAGE3P1, A1CF, SLC17A8, VANGL2, HNRNPUL1, HIC2, KIAA1958,
CPSF3, SHTN1, TSPYL3, EZH2, SRC, GOLT1A, OR51Q1, IHH, CSTF3, APOM, RP6-149D17.1, ZNF280C, SMARCA4, ERLN, RP11-576C12.1, APOC3, CTC-260E6.7, GNRH2, PCDHAC2, RP11-420K14.3, CHST13, RP11-91J3.1, OLA1, ARHGAP32, SLC34A2
